Organism: Homo sapiens
Source: Harmonizome dataset Klijn et al., Nat. Biotechnol., 2015 Cell Line Gene Expression Profiles
Set type: cell line
Association: gene-cell line associations by differential expression of gene across cell lines
Measurement: gene expression by RNA-seq

High expression (1260):
CCDC171 GPM6B SPARCL1 CHM MORF4L1 TMC3 NR4A3 C15orf40 BMPR2 GPR161 MITF RAMAC TSNAX MORF4L2-AS1 GSTO1 PSEN2 IREB2 FEM1B SLC24A5 LDHC SLC19A2 BCL2A1 HEXA-AS1 CTNNB1 MC1R
ETV1 DHX33 RAB38 PRKD3 STRADB GLMP SNORD16 CYTH3 SOAT1 COMMD4 METTL9 MESD BTBD1 MIR3614 SAMM50 LRGUK EPHA4 VPS18 SZRD1 IQCE TRMT10C TMEM33 ATP6V1C1 SRBD1 DYRK3
HIBCH MYEF2 SUGCT COPS2 SLC25A13 DPH3P1 DNAJC13 CPEB2 SDHAF3 HEXA R3HCC1L CREM RPL39 UBE3A RAP2B BTBD10 XYLB HMGXB4 HDGFL3 TCFL5 GYG2 PWP1 CERK PLXNC1 TP53RK
PTPN9 SLC35B4 LRRC58 RENBP MIR1182 RAB27A RBM3 AP1S2 ZNF385C DSTYK ZNF749 GPR19 SNORD125 MIR3653 DRG1 TBC1D15 ALMS1P1 TOM1 MRPL35 FMN1 SNX12 RASSF3 RTCB C21orf91 FAM89A
AMZ2P1 ANKRD39 DENR FIRRM SYTL2 CDK2 SRP14 FPGT-TNNI3K SNRPD2 FKBP1A TLNRD1 LONRF1 ZNF697 HMG20A ANKRD28 SNORD17 ITPKB TMEM192 RBMXL1 ASAH1 HPS4 RCHY1 RNF185 KRABD4 NAXE
DET1 USP39 OIP5-AS1 MCOLN1 CAPG CSTF2T PITPNB CA5BP1 LOC100506354 PRMT7 LOC100652897 SLC35G1 FASTKD2 DYDC2 NRBF2 FAH RXYLT1 FANCB GK TSNAX-DISC1 EDC3 LOC100510710 RPL36A-HNRNPH2 GBA1 YTHDF2
ITGB1BP1 QTRT2 TDRD3 PKD1L1 RAN IDH3A DTL PMEL MRPL3 ARIH1 RPP14 DBR1 B3GLCT CHCHD6 TFPT C21orf91-OT1 RANBP10 FPGT RHOQ TBK1 EGLN1 RAB7A IMPA1 SACM1L HHAT
VMA21 RPLP0 RTF2 IFT56 WDR26 EXO1 VPS33A PCCA G3BP2 RBM12 KATNBL1P6 MBTPS2 SNX9 PKLR EIF5A2 GBA1LP CD63 XRCC6 SPRED1 MLANA TRMU RRAGC MAEA ZSCAN25 HNRNPH2
ZNF610 XPNPEP1 THAP5 CCT2 SEC22C STX7 CGGBP1 TTYH2 DLEU2 ATP7A GGACT MIR3911 LSM3 IP6K1 ECD TOLLIP ETV3 FIGNL1 RPF1 RAB21 DNAH6 ORC5 TSPAN10 HAUS6 LAMTOR5
NUP50 DR1 USP53 MYO5A LUZP6 STIMATE DLGAP1-AS2 MTPN BOLA3 CHMP1B TBC1D16 TMEM128 MOCS3 DENND10 PDE6G PCGF6 TCEAL8 GET3 SLC16A6 VMA12 ZFX SLC25A17 BLM ABL2 INTS14
TMEM138 TBC1D7 TRAK2 DNAJB7 UCK1 MORN2 ZNF654 OAZ2 DHFR2 ST7-AS2 RSPH9 ZBTB24 ST7-OT3 BNIP2 HEY1 MIEF1 CYB561A3 ATP6V1E1 ZBED8L YY2 H2AZ1 CKMT2-AS1 FKBP1A-SDCBP2 ZZZ3 MCTS2
POLR2F OSTM1 ZC3HC1 COMMD8 OSBPL8 CISD1 HSD17B14 RINT1 UTP11 ZNF845 MIR635 E2F6 SNAP23 PTPRG-AS1 IFT81 SLC49A4 UHMK1 PIR-FIGF ATP6V1B2 C1orf74 MRPL44 UPRT PAG1 ULK4 SNX4
TIMMDC1 RPLP1 NOP10 CTSB ZCCHC17 ATP6V1H RPS17 HYKK ST20 ARPP19 ATP6V1F PIR CTSK SLC31A1 YTHDF3 UBL3 SNUPN GPAM PI4K2A ADIPOR1 ADO PIK3R4 CKMT2 GPATCH11 TMEM117
NAP1L1 HERC5 MICOS10-NBL1 SDCBP KBTBD2 TMEM209 CDK17 ZBED5-AS1 DDX20 TIMM50 SRGAP1 ST20-MTHFS RBBP5 THUMPD3 ANKRD36BP1 PBDC1 PROS1 RETREG2 STIMATE-MUSTN1 DLEU2L VEPH1 CLN6 POLR2M TFAM EGR2
TCTN2 SNHG16 CAPN3 PPP5D1P ARPC1A STXBP1 ZNF644 FRMD5 TSLIG3B NDUFAF1 FAXC ARL8B RPL6 ZNF559 TOMM22 PIGP MRPS11 MTHFS RTTN ST13 POLE4 LYST LYSET SLC25A14 COX15
NPL TRAPPC2L ANGEL2 HTR2B OTUD7B ST7 LOC654841 WDFY1 GPATCH2 INPP4B RPL36A DNAJC8 SLC27A3 PSMA4 TUBB4A ZFYVE16 UBXN8 SMIM13 TOMM7 NSUN3 GUF1 SEC11A CAND1 COPS7A ETV5
NBL1 LDB3 BCAP29 SEC14L1P1 TNPO3 AQP6 RPA1 SYNJ1 KLHL15 C10orf88 MAD2L1BP EIF3I VPS53 CRTAP PIGY ZNF136 MIR4723 CDPF1 IGF1R SEPTIN4 SLC39A6 C3orf38 CHIC1 ZBTB33 RMDN2
CDC25A CNOT9 HNRNPLL CITED1 RPP30 TEKT4P2 IMMP2L IPO7 UBAP1L SLC33A1 ARMCX6 SMIM30 LCORL BCL2L13 METTL6 ASPNAT MBP SKIC8 RNF2 APOLD1 ECHDC1 TMEM266 RBM48 TWF1 SLC35B2
MIR4754 UBE2MP1 MID1 DYNLRB1 LOC100506544 PGBD2 ENOX2 MDH1 WDPCP PBK TSN CDC16 GRIP1 ARPC4 ADAM10 MIMS2 ZNF141 ALKBH3 CFAP61 ETV3L PDE8A AMMECR1L ENTPD3-AS1 MIR632 EIF1AX
RASAL2-AS1 ATP5MK LRP4-AS1 FNTB ABHD2 SECISBP2L CHURC1-FNTB PPP3R1 TIPIN MOSPD1 NDUFA11 ILKAP ZNF268 C5orf22 MIR658 GNAI1 TGFBRAP1 UBL7 IL16 DPH3 CAPN7 ZC3H13 ACP5 SGK1 WDR35
GEMIN6 GNG12 PITPNA TOMM20 ZCCHC4 TMPPE MIR639 GPNMB PHF5A SNORA14B MFAP2 POMP SMS TMED3 MYLK3 EIF2S3 PBRM1 RAG2 RGS20 SSBP1 ASAH2B PLSCR1 HACL1 RETREG1 MAPK1
PSMC2 USP46 UCHL5 ZNF576 MAPRE1 CSE1L SH2B3 ZBED11 CTHRC1 RPS7 MIR4469 BACE2 POLR2B ATP6V0B KCNAB2 SNORA3A RLIM SNRK VPS26A RPS4X GLA RP9 GEMIN8P4 AP3M1 IFTAP
GRSF1 MCAT ARL5A LARP4 RPS6KC1 GTF2IRD2P1 ITGAE TMCC2 LOC100289097 FLJ21408 UBB GRIK1 KCNJ13 HDAC8 NKRF LINC00467 SLC25A32 PARK7 PARVB API5 ZNF230 ZNF223 UNC45A SPHAR ESCO2
ACVR1C SLC1A4 USP9X RAB29 THAP6 NEK4 FRS2 ELK1 MOB1B FAM53B PLEKHB2 FAM171B IFT27 DHX15 ATP6V0A2 QDPR GPN3 SCML1 EFCAB10 PPP4R2 LRRN4CL KPNA4 VPS50 LRP4 ZNF81
SPG21 CCNT2-AS1 LOC653739 FLJ37201 LOC493754 ST20-AS1 SGO1 PLGRKT ABHD10 SCRN3 CMC1 DPH6 BHLHE41 ZSCAN5B RO60 ZNF106 ZNF140 FGD5-AS1 TRIM25 SLC26A4 POGK TAF9B CEACAM1 IL17D HPS3
PEX19 NOTCH2NLA RAD9B IGSF8 ABCF2 SLC35A5 ZBTB41 AMBRA1 GSDME COPS8 SNORD75 TDRD7 UTP25 PSMA7 ENTPD1-AS1 CBLB KDM4D CEP41 SNRPD3 TAF5L TEAD1 C2orf76 MAP4K3 MDFIC FES
DCTN5 PLEKHA5 C8orf33 DCUN1D1 UBR1 THOC7 NHEJ1 TNFSF13B ZNF619 ARPC4-TTLL3 PRKAG1 TCEANC ATOX1 PRPF31 GMPS DPH5 PPTC7 H2AC20 FCMR USP50 EVI5 WIPI1 SNX30 SCARB1 SNORA71A
MYBPC3 DYNC1LI1 ZNF416 YEATS4 SHROOM2 COPA PSMD6 MIR4653 MGC16275 FHIP2A IL6R GTPBP10 SEMA6A SLC25A26 LSM5 GNPDA1 APOO GPR3 C11orf58 LIN54 AP3M2 VPS41 HSD17B12 TSGA13 ZNF765
PTP4A1 INTS7 MTERF1 ZNF850 IFT52 UBAC2-AS1 PDCD7 SMNDC1 SYNRG RNFT1 PCNP NR4A1 CFAP43 AZI2 ZNF461 ZNF225 ZNF684 CENPL KIF23 CYP2U1 GTF2H3 ELOA-AS1 ZNF134 PPARD SNRPB2
MRPL37 CD302 SLC25A5-AS1 ELP3 DARS2 HIGD1A COPRS CWF19L1 CEP128 MBLAC1 SGK3 SFT2D2 GTF2H1 ZNF426 ALG6 GLRX2 SCFD2 RFC2 HSCB POMZP3 BBS4 PEA15 PIGA LOC100287944 SPAG17
BPGM PDCL3 PRKAR1A SIRPA MRPS16 HUS1 CBLL1 DTWD2 HADHB TRA2B NDUFA6 KCNN1 SLC25A38 MISO1 USP8 GLO1 SRFBP1 ATP5PF PLEKHO2 CDK2AP1 RPS6KA5 ATP6V1E2 CDC6 LZIC ATP2A2
ZNF530 SETMAR MAPDA CCDC181 TKTL1 TFB2M GPRC5B ASB14 CMSS1 ANKRD54 TMEM17 LOC341056 YWHAE GMNN PDE12 ZNF689 SMYD4 HSDL1 NPAS1 FAM149B1 SLC39A11 UBE3C TMEM60 ZNF776 FNIP2
APOE CABLES1 CRIPT RBMX2 CENPQ SLC25A5 C8orf44-SGK3 DDX55 SOCS6 NAA25 RHEB LYPLAL1 CLCN7 ATP6V0A1 NBDY TIPRL ARF4 ZNF649 ZNF773 CHRNA5 CFL1P1 SRRD NRAS CNIH4 UBA6-DT
HS1BP3 AMZ2 MIR4647 MMADHC MYO1D MIX23 CATSPERE CDK5R1 NCAPG YOD1 PLEKHA3 ASNSD1 UEVLD BBS5 LZTFL1 GREB1 LLPH SVIP PSMA1 RCN2 CAPZA2 DGCR11 CYP51A1 LPGAT1 XPO7
BTG3 POMGNT1 ZSCAN5A ZFAND5 LINS1 ALG10 TBR1 COX7B TPM3P9 ZBTB37 C1QL4 ZNF100 STT3B PXK ARL14EP ATP1A1 SLC7A8 CREBL2 ZNF112 KCNAB1 SLC30A7 YAE1 RPL23AP53 SFMBT1 AP3S2
SMPD1 UMPS IFI16 MIR4685 SDHB VAT1 UBP1 ENOPH1 PDE4B SEMA4C RSRC1 ACVR1 NUP205 G3BP1 TRIQK LAP3 ABCA11P RAB36 TNFRSF19 THAP10 CACUL1 TBC1D22A STK4-DT FH LOC728715
UBL5 ARHGAP5-AS1 KCNIP4 PLEKHA4 CASC2 FUNDC1 CORO1C ZNF148 LRRC70 AMPD1 CYREN MLH1 USP27X-DT BLOC1S6 ZWINT PSMD10 FBXO32 RAD18 RAB6B WDR91 FIP1L1 IL1RAP ST3GAL4 FABP3 GRWD1
EIF4A3 UBE2L3 LOC642236 CDC42EP3 ZNF222 ZNF566 ZNF283 ATAD1 ZNF813 LOC646778 FIS1 TRIM32 SMIM12 GLIPR1L1 HYPK RPSA RPL18 RPL23AP7 FBXO28 PIP4P2 FMO4 PIP4K2A MOB4 VPS33B HAT1
SEC23IP ZNF234 RPS11 ZNF615 TYW3 ZNF800 DUSP19 NKIRAS1 TPP1 KAT2B TEX10 PES1 GTF2E1 KPNA1 TTL CTNS GOLGA7B STPG1 LOC148709 BFAR BMPR1A BOLA3-DT AKAP7 WBP11P1 TAMALIN
OSGEPL1 SORT1 MED31 DEGS1 EPC2 GLUD2 CTDSPL2 ABCG5 TIMM22 ZNF317 WDSUB1 RPL26L1 MTX2 RAB9A MOSPD2 RNF144A RAB3GAP2 GDAP2 HS2ST1 HPF1 RPAP2 MICOS10 ZNF701 METTL2B ZNF551
LOC401068 NCBP2 LOC100507291 GNPTAB RAB5C ZNF669 RPS16 GCFC2 MCMBP PDZD11 XRCC5 TMEM140 HPS5 DEPDC1 CHCHD3 TRMT1L CD83 FANCI CIB2 RPL37A RRAGD CNBP LARS2 BBS9 ZNF543
PHTF2 LOC100506207 SEPSECS-DT CNOT2 STX18 FARP2 GNG5 PIGX GMPR ATP6V0D1 ZNF84 LAMP2 TTC23L ZNF281 PDRG1 NSG1 DCLRE1B ERCC6L MRPL40 RAB11FIP2 U2SURP BRAF SELENOF RPL5 MRPL24
ATE1OSP HSD17B11 LOC100130157 ZXDA PRXL2A UBL4A MFSD12 TMEM201 HMCES FAM217B SETDB2 MIR3620 MCUR1 NDUFB3 IVNS1ABP CIAO2A GPR137B MTM1 GPATCH3 PMF1-BGLAP APOC1 EMC3 IFT88 GNAL NHLRC2
VBP1 ZNF611 UBA3 ZC3H12C WDR82 CCDC43 ZNF26 GXYLT1 SLC24A1 APPL1 FBXO7 ZNF567 FAM186B MICAL1 CLDN12 CCSAP TBC1D14 KATNBL1 ZNF304 LOC100507554 ACAP2 VPS29 EXTL2 TAF1B PSMD14
ATP1A1-AS1 SNRPC EHHADH-AS1 MPP2 PPIL1 ORC4 CCSER2 RPS10 SS18L1 NIPA2 C19orf12 CRTC3 TMEM164 SRPK2 DIPK1B NUSAP1 HSD17B10 SORBS1 RALGAPB LIG3 RADX ORMDL1 SDHC PARD6G ANXA5
TRPV2 UROS ANKRD40 LOC100133091 NDUFV3 ZNF616 THOC5 UQCRBP1 ICMT TMEM81 NAB2 PPP1R8 TNS1 LOC100129931 LINC01140 UBE2D4 DNTTIP2 POLR2D DYNLT3 RNF111 LCMT2 STARD5 PSPC1 CPSF3 ALKBH6
NHSL1 NARS2 GTF2H2C VGF EPM2A TNFRSF14 LOC100134091 NAP1L4 SCARF2 URB2 CNOT6L USP13 KLHL8 DHX9 EID1 ZNF564 YWHAB EMC7 IPMK ATP6V1A RBL1 LSM8 CHAF1B ATP5MC3 CUL1
DPH6-DT TPI1P2 CA14 PDCD10 DUBR FER PUDP AURKAP1 STAG2 CCT8 TAF1A-AS1 ECT2L SLC5A4 DHX36 TYRO3 SPC25 LINC01530 GCC1 HLA-F-AS1 BRAP CALU TTYH3 SDAD1 ZNF284 NDUFB4
RPL31 YRDC SKA2 PMF1 HNRNPF DUT LRRIQ3 EIF3D LOC145694 ZFAND6 USP46-DT LOC100507462 AEN MORF4L2 PIK3CD SLC25A53 ZNF143 CYP27A1 PIK3CB UBA52 OTUD6B FAM91A1 JMJD4 STOM MIR1307
WDR3 TMED2 GRK3 NDUFA1 TSR2 CDC45 GPAT4 SNRPE ZNF45 GFM1 PPP2R1A HLA-F SRSF3 COX17 INPP5F IL12RB2 MTFMT NUP210L FRG1BP VPS26C RFLNB ZNF805 RIF1 C1QTNF3 ZNF20
PHACTR1 ZNF658 UBXN2A JPX TFAP2A PRR34 RAD51 TIMM10B KRR1 LOC100506713

Low expression (349):
LINC00999, NPIPB3, BCKDHB, MIR210HG, PNPLA7, PLD6, LOC644794, BTBD8, KDM6B, CCDC17, SH3GLB2, ARHGAP27P1, EXOC3L1, SREBF1, NUMA1, MAP4K5, PIP5KL1, PRSS53, TGM1, GSE1, MAP3K14-AS1, LINC00342, SPPL2B, GRIN3B, BRD8,
SRRM2-AS1, LOC100652925, SLC25A25-AS1, SMG1P3, TUT7, PCSK4, TMEM38A, C4B_2, SCRN2, LRSAM1, ODF2, LASP1NB, MZF1, LDLR, ZGLP1, CATSPERH, GDPD3, BLTP1, FERMT3, GPT, KDM2A, ZMIZ2, KMT2B, PROB1, PLEKHM1P1,
FOXH1, C4B, ZNF438, QRICH2, RNF44, TFAP2E, NPIPB11, NOXA1, ARHGAP33, EPS15L1, KIFC2, ITIH4, DNAH2, TMEM259, CCDC78, PTPRCAP, DHRS1, FBXL19-AS1, KTN1, PNP, C4A, GP1BA, NAA40, CDK2AP2, LOC692247,
PCNX3, ABCA7, ANKHD1-EIF4EBP3, SIRT7, WAC, GSDMB, PHYKPL, CCDC57, VPS9D1, SAXO4, PROSER3, RBM17, ELMO3, EDC4, GRIP2, LINC00174, ANKHD1, SMARCC2, H2BC20P, FAHD2B, CCDC125, ZC3H12A, TM4SF19, CARNS1, LOC100129484,
SNX15, PKD1P1, ZNF276, MIR4691, GPT2, LMNTD2, PCNT, TAOK2, TMOD4, CDK9, LOC100132356, SPATA25, INPP5J, GOLGA2, IL18BP, LINC00921, SLTM, PCSK7, SEC31B, SLC6A9, FBF1, CHD2, AGAP6, CNTROB, ACIN1,
BBS1, CRACR2B, UPF2, NCOR2, LINC01000, TENT4A, FBXO43, RHPN1, MTA1, ACADVL, PACS2, NIPBL, SYVN1, CACNA2D2, VHL, DNASE1L2, FBRS, SRRM2, VAMP1, MAVS, CPSF1, EMSY, LIME1, MYLK4, FBH1,
U2AF1L4, RAD50, RHBDL1, AKAP9, MARK2, NPIPB5, MKNK2, ADM, GOLGB1, YME1L1, CLASRP, BBS2, LOC100128653, LPAR2, AGER, CDK3, METTL17, CMTM1, MAPK8IP3, MKRN2OS, KAT8, TMEM52, MAP3K14, SUSD1, DNAJC1,
TSSK4, PKD1, FAM193B, WNK4, PDXDC2P, CCDC88C, CHRNA10, GMPR2, BMP8A, SIPA1L1, LOC100129924, NCOR1, H2BC15, MAMDC4, RPL23AP64, CIZ1, LOC100129781, C2orf68, MYO15B, SAFB2, SETD1A, R3HDM4, PRKAB1, TCOF1, TNK1,
MIR4292, MIR1304, STAC3, PRR14, NPC1L1, ARRDC3, PHACTR4, CLK4, CACTIN, SIPA1L3, LOC150776, MSS51, CTAGE7P, SPSB3, DTWD1, TNRC18, NBPF8, LTB4R, PNISR, LOC100288162, TOR1B, SLC15A3, BPTF, GOLGA4, GLG1,
ANKRD12, RTN3, MLLT10, ABCA3, CREBBP, PTCH1, REXO1, FLRT1, NSUN5P2, ZSWIM1, CCNL2, PABPN1, FBXL6, FBRSL1, CDK10, SCAMP4, CEP72, UCP3, LTO1, TCF3, AHSA2P, CNTRL, BCL2L2-PABPN1, CEACAM19, RASSF1,
MIR5047, RABGAP1, KIAA0753, SIDT2, SPEN, TMCO6, DOT1L, EIF4EBP3, METTL3, SCAF11, CENPE, PAQR6, TNFRSF6B, MIR3934, PHKB, KLC4, UNKL, FAM120A2P, SLC35E2B, CELSR3, TTC7A, VPS37B, FCSK, TUBGCP6, MEF2B,
INCA1, TEP1, HDAC7, SLC2A4, DRD4, PILRB, ANKRD11, GUSBP15, SPOCK2, ADAM32, LAG3, SDHA, HCP5, FBXW7, LOC100130331, TOP3A, TRIM52, RSKR, TCERG1, AFG3L1P, CEP250, GLI4, SLC6A6, ATPAF2, YJEFN3,
TBC1D10C, MARK3, UBXN4, SH2B1, SMCR8, KIF5B, NFKBIB, NAIP, KIF21B, NKTR, MPIG6B, ZNF514, TMSB4X, HAUS5, CCNL1, SAPCD1, MTRNR2L2, CELF3, STX4, DCDC2B, ZNF692, LOC100652768, ATXN2L, MALAT1, E4F1,
TNIP1, ZNF544, CLCF1, MKI67, ABTB2, SNORC, MORN3, ZNF346, MIR570, RAB40C, PPP1R16A, RMND5B, RSPRY1, CEP83, MATCAP1, MROH1, CROCCP3, RIN2, ANKRD10, NARF-IT1, RCOR1, DAZAP1, MYO19, CYSRT1

Set: 928 MEL
cell line derived from skin (Klijn et al., Nat. Biotechnol., 2015)
